Gene list: Squamous Cell Neoplasms
Species: Homo sapiens
Database: Enrichr library DisGeNET
Set type: genes associated with a disease
Resource: https://www.disgenet.org

Genes (22):
- ATP2A2 (ATPase sarcoplasmic/endoplasmic reticulum Ca2+ transporting 2)
- ATP2A3 (ATPase sarcoplasmic/endoplasmic reticulum Ca2+ transporting 3)
- BCL2 (BCL2 apoptosis regulator)
- BIRC5 (baculoviral IAP repeat containing 5)
- BRCA2 (BRCA2 DNA repair associated)
- CCND1 (cyclin D1)
- CHEK2 (checkpoint kinase 2)
- CYP2E1 (cytochrome P450 family 2 subfamily E member 1)
- DVL1 (dishevelled segment polarity protein 1)
- EGF (epidermal growth factor)
- GSTM1 (glutathione S-transferase mu 1)
- IL10 (interleukin 10)
- PADI4 (peptidyl arginine deiminase 4)
- PCNA (proliferating cell nuclear antigen)
- PTGS2 (prostaglandin-endoperoxide synthase 2)
- PTH (parathyroid hormone)
- TCEAL1 (transcription elongation factor A like 1)
- TOP1 (DNA topoisomerase I)
- TP53 (tumor protein p53)
- TP63 (tumor protein p63)
- TP73 (tumor protein p73)
- VEGFA (vascular endothelial growth factor A)
